peptide transport
Pseudomonas aeruginosa PAO1, Gene Ontology annotations

The directed movement of peptides, compounds of two or more amino acids where the alpha carboxyl group of one is bound to the alpha amino group of another, into, out of or within a cell, or between cells, by means of some agent such as a transporter or pore.

Identifier: GO:0015833
Parent terms: is a transport
Child terms with annotated genes: oligopeptide transport (18)
Aspect: biological process
Evidence codes: IBA biological aspect of ancestor; IEA electronic annotation

Genes annotated directly (3):
- PA1810 (ABC transporter): involved in, IBA
- PA1811 (solute-binding protein): involved in, IBA
- PA2058 (ABC transporter): involved in, IBA

Genes annotated directly: involved in, IEA (6):
- PA1807 (ABC transporter ATP-binding protein)
- pvdE (pyoverdine biosynthesis protein PvdE)
- PA3376 (phosphonate C-P lyase system protein PhnK)
- PA4505 (ABC transporter ATP-binding protein)
- PA2061 (ABC transporter ATP-binding protein)
- PA4506 (peptide ABC transporter ATP-binding protein)

Further genes annotated to more specific terms (12):
PA4497, PA4500, PA2060, PA4496, PA4502, PA1808, PA4503, PA5317, PA3934, PA1809, PA4504, PA4498
